# PMC5335570-srep43598-s2.xls-DAVID TFBT DOWN-Term

Organism: Homo sapiens
Source: Enrichr library Rummagene signatures
Set type: gene sets mined from supplementary tables of open-access papers
Resource: https://rummagene.com/

Labelled down (13):
CEBPB EN1 FOXA2 FOXL1 FOXO4 HLF JUN MEF2A PLXNA2 POU3F2 SOAT1 SRY STAT5B

Study: PMC5335570
